TG(22:1(13Z)/22:5(4Z,7Z,10Z,13Z,16Z)/20:5(5Z,8Z,11Z,14Z,17Z))
Homo sapiens, Harmonizome dataset HMDB Metabolites of Enzymes

Link: http://www.hmdb.ca/metabolites/HMDB51795
Set type: metabolite
Association: protein-metabolite associations by manual literature curation
Measurement: association by literature curation

Genes (34):
CETP MOGAT2 APOA5 PLB1 MGLL CES1 CPT1B APOE LIPG CPT1A DGAT1 LIPF PNLIPRP2 LIPC DGAT2 LIPE APOB PNPLA4 LPL APOA1 MTTP LIPA CEL APOC3 PNPLA3
PNLIPRP1 APOA4 CPT2 CD36 SLC27A1 P4HB PNLIP MOGAT3 MOGAT1
